Disease: hepatitis A
Species: Drosophila melanogaster
Database: Alliance of Genome Resources disease annotations
Description: A viral hepatitis that results in inflammation located in liver, has material basis in Hepatitis A virus (Hepatovirus ahepa), which is transmitted by ingestion of contaminated food or water, or transmitted by direct contact with an infected person. The infection has symptom fever, has symptom fatigue, has symptom loss of appetite, has symptom nausea, has symptom vomiting, has symptom abdominal pain, has symptom clay-colored bowel movements, has symptom joint pain, and has symptom jaundice.
Identifier: DOID:12549
Synonyms: infectious hepatitis; viral hepatitis A; viral hepatitis, type A
Parent terms: is a Enterovirus Infections; is a Human Viral Hepatitis
Evidence codes: IEA electronic annotation

Associated genes (7):
- Acer (Angiotensin-converting enzyme-related): implicated via orthology, IEA based on ACE (Hsa)
- Ance (Angiotensin converting enzyme): implicated via orthology, IEA based on ACE (Hsa)
- Ance-4 (Ance-4): implicated via orthology, IEA based on ACE (Hsa)
- Ance-5 (Ance-5): implicated via orthology, IEA based on ACE (Hsa)
- XRCC1 (XRCC1): implicated via orthology, IEA based on XRCC1 (Hsa)
- Ance-2 (Ance-2): implicated via orthology, IEA based on ACE (Hsa)
- Ance-3 (Ance-3): implicated via orthology, IEA based on ACE (Hsa)
